Gene list: B3GALT6-related spondylodysplastic Ehlers-Danlos syndrome ORPHA:536467
Species: Homo sapiens
Database: Enrichr library Orphanet Augmented 2021
Set type: genes associated with a disease
Resource: http://www.orphadata.org/

Genes (101):
- ADO (2-aminoethanethiol dioxygenase)
- ADPRS (ADP-ribosylserine hydrolase)
- ALKBH4 (alkB homolog 4, lysine demethylase)
- ALYREF (Aly/REF export factor)
- ANTKMT (adenine nucleotide translocase lysine methyltransferase)
- ATAD3A (ATPase family AAA domain containing 3A)
- AURKAIP1 (aurora kinase A interacting protein 1)
- B3GALT6 (beta-1,3-galactosyltransferase 6)
- BLOC1S4 (biogenesis of lysosomal organelles complex 1 subunit 4)
- C1orf122 (chromosome 1 open reading frame 122)
- C8orf82 (chromosome 8 open reading frame 82)
- CCDC137 (coiled-coil domain containing 137)
- CDPF1 (cysteine rich DPF motif domain containing 1)
- CENPB (centromere protein B)
- CHST14 (carbohydrate sulfotransferase 14)
- CTU1 (cytosolic thiouridylase subunit 1)
- DNLZ (DNL-type zinc finger)
- DOHH (deoxyhypusine hydroxylase)
- EID2 (EP300 interacting inhibitor of differentiation 2)
- ENDOG (endonuclease G)
- ENTR1 (endosome associated trafficking regulator 1)
- FDX2 (ferredoxin 2)
- FIZ1 (FLT3 interacting zinc finger 1)
- GFER (growth factor, augmenter of liver regeneration)
- HGH1 (HGH1 cochaperone)
- HSPBP1 (HSPA (Hsp70) binding protein 1)
- INTS5 (integrator complex subunit 5)
- JMJD4 (jumonji domain containing 4)
- KLHL17 (kelch like family member 17)
- LAGE3 (L antigen family member 3)
- LRFN4 (leucine rich repeat and fibronectin type III domain containing 4)
- LRRC14 (leucine rich repeat containing 14)
- LRRC47 (leucine rich repeat containing 47)
- LSM4 (LSM4 homolog, U6 small nuclear RNA and mRNA degradation associated)
- MBD3 (methyl-CpG binding domain protein 3)
- MBLAC1 (metallo-beta-lactamase domain containing 1)
- MCAT (malonyl-CoA-acyl carrier protein transacylase)
- MRGBP (MRG domain binding protein)
- MRPL12 (mitochondrial ribosomal protein L12)
- MRPS26 (mitochondrial ribosomal protein S26)
- MYPOP (Myb related transcription factor, partner of profilin)
- NAT14 (N-acetyltransferase 14 (putative))
- NCLN (nicalin)
- NDUFAF8 (NADH:ubiquinone oxidoreductase complex assembly factor 8)
- NELFB (negative elongation factor complex member B)
- NUBP2 (NUBP iron-sulfur cluster assembly factor 2, cytosolic)
- OXLD1 (oxidoreductase like domain containing 1)
- PDF (peptide deformylase, mitochondrial)
- PEX10 (peroxisomal biogenesis factor 10)
- PGP (phosphoglycolate phosphatase)
- POLR3H (RNA polymerase III subunit H)
- POP7 (POP7 ribonuclease P/MRP subunit)
- PPP1R14B (protein phosphatase 1 regulatory inhibitor subunit 14B)
- PUSL1 (pseudouridine synthase like 1)
- PYCR3 (pyrroline-5-carboxylate reductase 3)
- RBM15B (RNA binding motif protein 15B)
- RHBDD3 (rhomboid domain containing 3)
- RITA1 (RBPJ interacting and tubulin associated 1)
- RNF187 (ring finger protein 187)
- RPUSD1 (RNA pseudouridine synthase domain containing 1)
- SAC3D1 (SAC3 domain containing 1)
- SDF4 (stromal cell derived factor 4)
- SDHAF1 (succinate dehydrogenase complex assembly factor 1)
- SLC33A2 (solute carrier family 33 member 2)
- SLC52A2 (solute carrier family 52 member 2)
- SLX9 (SLX9 ribosome biogenesis factor)
- SNAPC2 (small nuclear RNA activating complex polypeptide 2)
- SRM (spermidine synthase)
- SSR4P1 (signal sequence receptor subunit 4 pseudogene 1)
- TIGD5 (tigger transposable element derived 5)
- TIMM13 (translocase of inner mitochondrial membrane 13)
- TIMM29 (translocase of inner mitochondrial membrane 29)
- TMEM161A (transmembrane protein 161A)
- TMEM203 (transmembrane protein 203)
- TMEM250 (transmembrane protein 250)
- TMUB1 (transmembrane and ubiquitin like domain containing 1)
- TRMT61A (tRNA methyltransferase 61A)
- TSR3 (TSR3 ribosome maturation factor)
- TSSC4 (tumor suppressing subtransferable candidate 4)
- UBE2J2 (ubiquitin conjugating enzyme E2 J2)
- UBE2M (ubiquitin conjugating enzyme E2 M)
- UFSP1 (UFM1 specific peptidase 1)
- URM1 (ubiquitin related modifier 1)
- WDR18 (WD repeat domain 18)
- XXYLT1 (xyloside xylosyltransferase 1)
- YDJC (YdjC chitooligosaccharide deacetylase homolog)
- YKT6 (YKT6 vesicular SNARE protein)
- ZBTB45 (zinc finger and BTB domain containing 45)
- ZCCHC3 (zinc finger CCHC-type containing 3)
- ZMYND19 (zinc finger MYND-type containing 19)
- ZNF316 (zinc finger protein 316)
- ZNF428 (zinc finger protein 428)
- ZNF48 (zinc finger protein 48)
- ZNF579 (zinc finger protein 579)
- ZNF598 (zinc finger protein 598, E3 ubiquitin ligase)
- ZNF668 (zinc finger protein 668)
- ZNF696 (zinc finger protein 696)
- ZNF784 (zinc finger protein 784)
- ZNF787 (zinc finger protein 787)
- ZNF837 (zinc finger protein 837)
- ZNHIT2 (zinc finger HIT-type containing 2)
